Gene list: regulation of neuron remodeling (GO:1904799)
Species: Drosophila melanogaster
Database: FlyEnrichr library GO Biological Process GeneRIF Predicted zscore
Set type: genes predicted for the term from their co-expression with genes already linked to it

Genes (33):
ADD1, AGO1, chif, DCP2, Dcr-1, DIP2, disp, E(bx), east, enok, fs(1)h, Girdin, H, hang, hop, kis, kug, mask, Mrtf, nej, Nup153, Nup358, osa, PDZ-GEF, Polr2A,
Ptp69D, RasGAP1, rno, skd, spen, sstn, Tlk, Wnt5
